# MP:0008321 small adenohypophysis

Organism: Mus musculus
Source: Enrichr library MGI Mammalian Phenotype 2017
Set type: genes associated with a phenotype

Genes (11):
- Prop1 (paired like homeodomain factor 1)
- Sox2 (SRY (sex determining region Y)-box 2)
- Hmx2 (H6 homeobox 2)
- CSHL1
- Serp1 (stress-associated endoplasmic reticulum protein 1)
- Lhx4 (LIM homeobox protein 4)
- B4galt1 (UDP-Gal:betaGlcNAc beta 1,4- galactosyltransferase, polypeptide 1)
- Hmx3 (H6 homeobox 3)
- Hesx1 (homeobox gene expressed in ES cells)
- Six1 (sine oculis-related homeobox 1)
- Scg5 (secretogranin V)
